microRNA set: basal part of cell
Species: Homo sapiens
Database: miEAA, miRPathDB GO Cellular component mature

microRNAs (2):
hsa-miR-452-5p, hsa-miR-125b-1-3p
